Organism: Homo sapiens
Source: DisGeNET, all sources
Class: Disease or Syndrome

Score 0.3 or more (2):
- HLA-DQA1 (major histocompatibility complex, class II, DQ alpha 1)
- HLA-DQB1 (major histocompatibility complex, class II, DQ beta 1)

Score below 0.1, mostly text-mined (8):
- TP53 (tumor protein p53)
- CDKN2A (cyclin dependent kinase inhibitor 2A)
- FHIT (fragile histidine triad diadenosine triphosphatase)
- NGF (nerve growth factor)
- NTRK1 (neurotrophic receptor tyrosine kinase 1)
- PCNA (proliferating cell nuclear antigen)
- QPCT (glutaminyl-peptide cyclotransferase)
- PPP1R2C (PPP1R2 family member C)

Disease: Megaesophagus
UMLS: C0025164
